# climbing fiber

Organism: Bos taurus
Source: Gene Ontology annotations
Aspect: cellular component
Evidence codes: IEA electronic annotation

The axon of inferior olive neuron that projects to the cerebellar cortex, largely via the inferior cerebellar peduncle. They range in diameter from 1-3 um and are myelinated until they enter the granule cell layer. They give off collaterals to the deep cerebellar nuclei. They synapse extensively with the dendrites of Purkinje cells in the molecular layer, where each fiber branches repeatedly to climb along the Purkinje cell dendritic tree. Each Purkinje cell is innervated by only a single climbing fiber.

Genes annotated directly (1):
- DAB2IP (DAB2 interacting protein): located in, IEA

Identifier: GO:0044301
Synonyms: climbing fibre
Parent terms: is a axon
